# PMC6627192 F5

Organism: Homo sapiens
Source: Enrichr library PFOCR Pathways 2023
Set type: genes read from a pathway figure of a published paper
Resource: https://pfocr.wikipathways.org/

Genes (15):
- NUSAP1 (nucleolar and spindle associated protein 1)
- E2F7 (E2F transcription factor 7)
- DIO2 (iodothyronine deiodinase 2)
- GINS2 (GINS complex subunit 2)
- PREX2 (phosphatidylinositol-3,4,5-trisphosphate dependent Rac exchange factor 2)
- LEFTY2 (left-right determination factor 2)
- RBL1 (RB transcriptional corepressor like 1)
- MT2A (metallothionein 2A)
- E2F8 (E2F transcription factor 8)
- CD34 (CD34 molecule)
- GINS1 (GINS complex subunit 1)
- CDC6 (cell division cycle 6)
- UBE2C (ubiquitin conjugating enzyme E2 C)
- GMNN (geminin DNA replication inhibitor)
- PBK (PDZ binding kinase)

Study: PMC6627192
